Organism: Arabidopsis thaliana
Source: Plant Cistrome DAP-seq (O'Malley et al. 2016)
Assay: DAP-seq on PCR-amplified, unmethylated leaf genomic DNA
Peaks: 72
Target rule: peak summit from 1,000 bp upstream to 200 bp downstream of the gene start

Genes with a peak near their start (25):
AT1G64140, AT2G07687, SPL1, AT5G59020, GBF2, AT5G10340, AT5G50915, AT2G16586, AT2G08986, ARP4, AT3G41979, AT2G01023, AT3G61826, AT1G64142, SPL12, AT2G01010, AT4G01130, AT1G60340, AT3G62060, CGA1, AT5G03944, PORA, PRA1.B1, AT4G35610, FBH3

Regulon: TCP24 binding targets
Family: TCP
Product: TEOSINTE BRANCHED 1, cycloidea, and PCF family 24
GEO sample: GSM1925659
